Organism: Homo sapiens
Source: GenCC gene-disease validity submissions

Genes (1):
- PDHX: strong (autosomal recessive, Ambry Genetics); strong (autosomal recessive, Genomics England PanelApp); strong (autosomal recessive, Labcorp Genetics (formerly Invitae)) PMID:16904023 PMID:21914562; supportive (autosomal recessive, Orphanet) PMID:9399911; 2 more

Disease: pyruvate dehydrogenase E3-binding protein deficiency
Identifier: MONDO:0009503
